Relations of Saccharomyces cerevisiae SKP1 in curated interaction databases, through Pathway Commons

SKP1 interacts with AAC1 (BioGRID) [PMID 16432255]; AMN1 (BioGRID) [PMID 23535662]; BUB1 (BioGRID) [PMID 12769845]; CCT8 (IntAct) [PMID 16429126]; CDC21 (IntAct) [PMID 19882662]; CDC34 (IntAct/BioGRID) [PMID 9346238, 9346239, 9499404, 16554755]; CDC45 (IntAct) [PMID 21179020]; CLN2 (BioGRID) [PMID 9346238, 9819356, 15200949]; DSN1 (BioGRID) [PMID 25213378]; FCP1 (BioGRID) [PMID 17634282]; FPR2 (IntAct) [PMID 16554755]; GDI1 (IntAct) [PMID 16429126]; GSC2 (IntAct) [PMID 19882662]; LAG2 (IntAct/BioGRID) [PMID 19763088]; LSM12 (IntAct) [PMID 16429126]; MAF1 (IntAct) [PMID 19882662]; NAB2 (BioGRID) [PMID 19840948]; NMD3 (IntAct) [PMID 16554755]; NPT1 (IntAct) [PMID 16554755]; PRB1 (IntAct/BioGRID) [PMID 11805837, 19882662]; RPN2 (IntAct) [PMID 16554755]; RPS27A (BioGRID) [PMID 16432255]; RPS5 (BioGRID) [PMID 16432255]; SEM1 (IntAct) [PMID 16554755]; SKP2 (IntAct/BioGRID) [PMID 11283351, 11805837, 14747994, 16432255, 19882662, 23000173].
SKP1 interacts with SLF1 (BioGRID) [PMID 22271760]; SSA1 (IntAct/BioGRID) [PMID 16432255, 18949821, 23217712]; SSA2 (BioGRID) [PMID 16432255, 18949821]; STP1 (IntAct) [PMID 19882662]; TIF1 (BioGRID) [PMID 16432255]; TOM1 (BioGRID) [PMID 27552055]; TOP2 (IntAct) [PMID 16429126].
SKP1 is in a complex with CDC34 (IntAct) [PMID 9346238, 9499404, 10213692, 11283612, 14681455, 14747994 and 13 more].